Organism: Homo sapiens
Source: ChEA3 tissue library, prostate
Content: genes co-expressed with the factor in samples of this tissue

Co-expressed genes (300):
TRAF7, FZD2, RAVER1, FAM171A2, DCAF15, PTBP1, LMNB2, POLRMT, CDH24, LLGL1, CARM1, SAMD1, GIT1, KLF16, MGAT4B, EIF5A, SLC4A2, NELFB, NCLN, LRFN4, BCL9L, PELP1, CSNK1G2, REXO1, BSG,
MAPK7, AGPAT2, FBXL19, AXIN1, MCIDAS, PPAN-P2RY11, PLCB3, RTN4R, HNRNPUL1, SETD1A, RBM42, CDC25B, FLII, PFN1, MEN1, ENTREP3, KHSRP, FHOD1, FOXK2, PKM, DVL2, MYPOP, NOC4L, DUS3L, POLD1,
G6PD, WDR18, ZNF598, RPS6KA4, TMEM259, DHX37, TMUB1, PPP4C, PKMYT1, CTDNEP1, LSR, GNA12, UBQLN4, ACTG1, DYNC2I2, TOMM40, SHKBP1, PLEKHG4, SARS2, MTA1, CACTIN, STRN4, SLC75A1, MFSD12, HGS,
GSK3A, TP53I13, BAG6, SMARCD1, ZNF668, ADRM1, TAF6, MELTF, RRP1B, ARRB2, NELFA, SF3A2, TBC1D10B, DHX38, UHRF1, TRNP1, NIBAN2, TEKTIP1, CIZ1, ADM5, TAGLN2, ERF, SACK1H, SLC2A4RG, CDC34,
TOR4A, MAP2K2, CAD, HSPBP1, LRFN3, TBL3, CTB-50L17.10, DPP9, MTA2, VAT1, RNF126, CDKN2A, ST6GALNAC4, CFL1, CHMP1A, THAP11, ZNF48, NKX2-4, ABHD15, NDOR1, SH3GL1, SLC16A13, SF3B4, RABL6, KCNG2,
ALDOA, HROB, SLC27A4, AURKB, MEX3D, SPINDOC, HDGF, WDR5, EDC4, NUP188, FANCA, GTF3C5, ZNF777, EIF6, RGS19, LRRC20, HMGB3, DBNDD1, MCM5, DDX54, SLX9, NLGN2, LHB, VAC14, GTF2H4,
ZNF280A, PLIN3, ABHD8, CNTROB, TRIM65, VARS2, SIRT6, TRIM28, RMI2, ATXN7L3, PPP2R5D, XXBAC-B444P24.10, SAE1, SLC39A1, SENP3, HPCAL1, TACC3, TRIP13, UCHL1, MYO1C, TUBB3, CDR2L, B4GALNT1, ACD, NCSTN,
PPP5C, SHC1, PKN3, SEMA4B, MAPKAPK2, GIPC1, KLC2, LASP1, HNRNPAB, ACTN4, PRAG1, PPM1G, RCE1, NOL6, TPD52L2, CDCA4, PACSIN3, MACROH2A2, RP11-5P18.10, ZNF574, BARHL2, ANKRD9, MRM1, ENTR1, RUVBL2,
LAPTM4B, TRAF2, ASPNAT, NKX2-1, SUMO3, SNRPB, HMGA1, CH507-9B2.5, CTBP2P4, LIMK1, PLAAT1, GNAS, DLX4, MAP2K7, ZNF74, ZNF787, RPUSD1, PLPPR3, TMEM132A, LHX1, NKX2-8, DHCR7, LRRC3, NRM, RPAP1,
ESPL1, SNX8, MYBBP1A, ZNF628, KIRREL2, THOP1, POLG, LRRC61, TMEM250, SBK3, ADISSP, SLC35B2, ARHGAP45, MYBL2, PRDM13, NSMF, LY6E, CBARP, PHF19, LZTR1, E2F1, TMEFF1, RHOF, FZR1, BCKDK,
ZNF512B, KIFC1, DAPK3, TUBB, MRPL4, NAGS, TELO2, RNF26, PPP6R1, RAB11B, MSLNL, VKORC1, TSSK6, MED15, SSRP1, RNF40, SACK1G, SMYD5, TMEM184B, KIF18B, RFNG, BCL2L12, LSM14B, SGTA, DBN1,
AGPAT1, SMOX, PFAS, SLC10A3, AP3D1, MLNR, IGFBPL1, AGRN, RANGAP1, PARP2, MCM3, RIC8A, VARS1, CTU2, FKBP8, SLC52A2, UNC93B1, PAFAH1B3, INPP5E, PPP1R26, RP11-535M15.2, RALY, DNAAF5, SCAF1, TEDC2

Transcription factor: TCF3 (transcription factor 3)
